Phenotype: shmoo formation: decreased
Species: Candida albicans SC5314
Database: Candida Genome Database phenotype annotations
Description: An alteration of morphology such that the cell has a mating projection, formed in response to mating pheromone by cells of Saccharomyces and other fungi with similar life cycles. Named after the Al Capp cartoon character, whose shape it resembles.

Genes whose perturbation gives this phenotype (2):
- FAR1 (cyclin-dependent protein serine/threonine kinase inhibiting protein): null, homozygous diploid, classical genetics PMID:18162580
- STE2 (alpha-factor pheromone receptor): null, homozygous diploid, classical genetics, mutants have a lower percentage of shmoos (43.2% and 61.4%) and shorter conjugation tubes (8.9 μ PMID:21998194
